ZNF483 (Homo sapiens): relations recorded in curated interaction databases

ZNF483 interacts with ABT1 (BioGRID) [PMID 33961781]; ADARB1 (BioGRID) [PMID 33961781]; APP (BioGRID) [PMID 21832049]; CAMTA2 (IntAct/BioGRID) [PMID 32296183]; CBX3 (BioGRID) [PMID 34079125]; CBX5 (IntAct/BioGRID) [PMID 20562864]; CCDC137 (BioGRID) [PMID 33961781]; CCDC59 (IntAct/BioGRID) [PMID 28514442]; CRX (IntAct/BioGRID) [PMID 32296183]; CUL3 (BioGRID) [PMID 35563538]; DGCR8 (IntAct/BioGRID) [PMID 28514442, 33961781]; ECPAS (BioGRID) [PMID 20682791]; FGF13 (BioGRID) [PMID 33961781]; GOLGA8A (BioGRID) [PMID 33961781]; H3-3A (BioGRID) [PMID 36089195]; H3-3B (BioGRID) [PMID 36089195]; LBX1 (IntAct/BioGRID) [PMID 32296183]; LTBP2 (BioGRID) [PMID 33961781]; LYAR (BioGRID) [PMID 33961781]; MECP2 (IntAct/BioGRID) [PMID 28514442, 33961781]; MEOX2 (IntAct/BioGRID) [PMID 25416956]; MRPL10 (BioGRID) [PMID 33961781]; NOTCH2 (BioGRID) [PMID 33961781]; NR3C1 (IntAct) [PMID 20195357]; PNMA8A (BioGRID) [PMID 33961781].
ZNF483 interacts with PRKRA (BioGRID) [PMID 33961781]; PRNP (BioGRID) [PMID 36543142]; PURG (BioGRID) [PMID 33961781]; REXO4 (BioGRID) [PMID 33961781]; RPL26L1 (BioGRID) [PMID 33961781]; RPL28 (BioGRID) [PMID 33961781]; RPL36 (BioGRID) [PMID 33961781]; RSL1D1 (BioGRID) [PMID 33961781]; SCAND1 (IntAct/BioGRID) [PMID 28514442, 32296183, 33961781]; SCRIB (BioGRID) [PMID 33961781]; TRIM24 (IntAct/BioGRID) [PMID 28514442, 33961781]; TRIM28 (BioGRID) [PMID 35271311]; TRIM69 (IntAct/BioGRID) [PMID 25416956]; USHBP1 (IntAct/BioGRID) [PMID 25416956]; VTN (IntAct/BioGRID) [PMID 28514442, 33961781]; WDR46 (BioGRID) [PMID 28514442]; ZKSCAN1 (IntAct/BioGRID) [PMID 28514442, 33961781]; ZKSCAN3 (IntAct/BioGRID) [PMID 28514442, 33961781]; ZKSCAN4 (IntAct/BioGRID) [PMID 26871637, 28514442, 33961781]; ZKSCAN8 (IntAct/BioGRID) [PMID 28514442, 33961781]; ZNF174 (IntAct/BioGRID) [PMID 28514442, 33961781]; ZNF18 (IntAct/BioGRID) [PMID 28514442]; ZNF197 (IntAct/BioGRID) [PMID 28514442, 33961781]; ZNF215 (IntAct/BioGRID) [PMID 28514442, 33961781]; ZNF232 (IntAct/BioGRID) [PMID 28514442, 33961781].
ZNF483 interacts with ZNF24 (IntAct/BioGRID) [PMID 25416956, 28514442, 33961781]; ZNF397 (IntAct/BioGRID) [PMID 28514442, 33961781]; ZNF445 (IntAct/BioGRID) [PMID 28514442, 33961781]; ZNF446 (IntAct/BioGRID) [PMID 28514442, 30886144, 32296183, 33961781]; ZNF467 (BioGRID) [PMID 33961781]; ZNF496 (IntAct/BioGRID) [PMID 25416956, 28514442, 33961781]; ZSCAN21 (IntAct/BioGRID) [PMID 32296183]; ZSCAN22 (IntAct/BioGRID) [PMID 25416956, 32814053]; ZSCAN25 (IntAct/BioGRID) [PMID 28514442, 33961781]; ZYG11A (IntAct/BioGRID) [PMID 28514442, 33961781].